Organism: Homo sapiens
Source: Harmonizome dataset Allen Brain Atlas Adult Human Brain Tissue Gene Expression Profiles
Set type: tissue
Association: gene-tissue associations by differential expression of gene across tissues
Measurement: gene expression by microarray

High expression (1432):
ACER1 CCDC166 ITGAD HOXB6 HOXC12 TMEM201 PRLH CMTR1 SIGLEC17P HOXA2 LINC01548 SIRPD LGI4 PTPN23 ZNF853 NFATC4 CYP26C1 DUX4L3 TESK2 LINC01144 HOXA5 KXD1 NICOL1 DYRK4 TOM1L2
LOC100240735 CORO1B CPD GPD1 PPP2R3A DNHD1 UGT3A1 LINC01233 RIPOR3 FYCO1 KLF16 GPR62 ZBTB47 CDC42EP2 RIN3 NCSTN FAM186B HIC1 LINC02907 RHOG FERMT1 CIMAP1B SLC22A23 GDPD4 SLC9A9
FAAH RANBP17 PLOD1 HOXA7 IFNA1 PRR4 PSG11 ZKSCAN1 NOP9 HOXA3 DAAM2 XPNPEP2 SMG9 DUS3L FA2H SSX5 FGF23 VCF1 LRIG2 CTSV CCNI2 NKX2-2 SLC48A1 ZNF646 AKR1B10
PRKCSH RFFL CPS1-IT1 ZBTB3 FAR1 GLIS2 LBR HOXD3 MAP3K11 G6PC1 ZNF688 SYCE1L PODN R3HDML NIPAL4 LGALS2 SLC6A5 SALL1 LOC100131170 SERHL SVIP NSUN4 HMSD POM121C HAGLR
GLIPR2 LINC01061 ZNF407-AS1 DKFZP434A062 ZDHHC9 SLC22A13 FAM120C CST7 ZFPL1 POLR3D GSN KCNQ1DN PAX1 E2F1 ISX ERLN FGFR2 BCDIN3D IDO1 LYLDT1 OR6C76 KRTAP20-1 FLT3LG PSKH1 FNTB
CHFR ELOVL1 TMEM87A LMNA EMILIN2 CCDC13 KLF3 OTUD7B CPOX METAP1D HOXD1 CLCA4 VSTM2B TRPM5 PHETA2 C11orf24 HOXA4 ATP2A1 ITCH IGFLR1 KCNJ4 OR5F1 RRN3P2 DHCR24 SNX30
CNTNAP4 COL6A6 HOXB3 HRC WAS BICRA H2AC6 SCARF1 RNASE4 C19orf25 NFKB2 TRAF1 TCL1B LINC02381 ATP10B ANKRD13C-DT CD22 ISOC2 MIOX PPDPF PRR5L PDE11A SLC22A15 BOK IKZF4
SCAF1 PAX8 CTAGE11P ZDHHC20 SNX1 PRELID2 ASMT EFNA1 PACC1 CDK18 ASPRV1 LDB3 CTNNA3 CNTN2 CDK15 PRF1 LOC728533 MYADML2 ALDH16A1 EFS TMTC2 GJA8 FLNC AGPAT4-IT1 SLC28A1
MTHFD2L PRR23A FLJ12825 SLC35A2 DEPDC7 WDR45B SH3TC2 FRMD4B TYMSOS HOXB2 VSIG10 ABHD17B GNG5 NOC3L UNC93B5 PTGER4 G0S2 SNPH MBOAT1 EML2 MAPK8IP1 LEMD2 TAF11 EIF3B SEPTIN10
FCER2 CCT8L2 FN3K SPTLC2 PIK3C2B ZFYVE1 PIGT PI16 SLC9B1 IL2RB KCNJ2 C21orf91 CEP164 PLEK NUDT5 TLL2 COL16A1 PSKH2 ANLN FBXW8 REEP3 DPYSL2 BKGD SGCB MAG
ENPP4 APCS FOLH1B FAM234A SHROOM1 GAL3ST1 FOXI1 LOC100130691 DMRTC2 BACE2 CIMIP5 MYO1D KIF13B NPRL3 GAB2 FAM124A PHLDB1 SQLE DPEP2 SLFN12 OGFR HDGFL1 CERS2 KLRC4 BIRC7
ANAPC5 POU4F1 GCFC2 ARHGEF10 CSF1 QSOX1 TFEB MAN2A1 MTMR9LP ABCG8 FDFT1 STX4 SCARB2 SYNJ2 ENPP7 MTMR10 TMEM64 MOG PLEKHH1 CREB5 ZNF488 LOC439951 RUFY1 TF NPC1L1
DBH ARHGAP1 APCDD1L ADAM15 LOC100507530 GJC2 OR8B8 RAB7B NOBOX ASB9 PPP1R14A WASHC5 OR52B6 MTMR2 SLC9B1P1 TMEM63A PCSK6 NR0B2 ZNF260 KRTAP12-4 ANGEL1 CACTIN PGAP2 SIRT2 HOXB4
RNF130 RIGI LOC401480 GNA14 MYO1E LRP5 ASB5 TP53TG5 LSS SGTA S1PR5 OMG SLAIN1 ANKRD36BP1 POLR2J HHLA2 CASKIN1 KRTAP8-1 SPCS1 GLRA1 FBN1 RASGRP3 SIGLEC5 TMEM151A GAB1
EMILIN1 POMGNT1 CLEC12A SFTPC MECP2 LTB4R2 HRH4 KLK6 TAAR2 TRPM6 UGT8 ZFP41 CNIH1 RAB9A SNX22 RHCE TMBIM1 ATP11A SLC27A1 MARCKSL1 RAVER1 TLX1 LOC729173 CNP SYNE3
HAS1 ADAMTS4 TRIM2 SCARA3 SLC5A11 JPT2 LAMTOR1 MYLK USH1C PLEKHG3 ARHGEF1 ERMN LLGL1 TTYH2 UNC13D TRIM59 LIPE COL4A5 KPNA1 ENPP6 FAM74A1 NRBP2 KLK15 SELENOP MOBP
ST8SIA2 SZRD1 SYPL1 CRYAB MYRF NPC1 SCNN1B ARHGAP23 PIF1 ARHGEF37 VGLL2 ZBED3 ZNF174 CLEC10A LHX3 MINDY1 PLEKHF1 HSPA2 DAZAP2 PRR22 PLP1 CYP4F8 RHOU NAPSA ZEB2
PAQR4 SPATA2L UGT2B28 ADO CDC42EP1 FGF7P3 NECAP2 PLCD3 RCAN1 MAN2B1 C16orf90 AASS SOX8 STIMATE LMNTD2 TALDO1 MGC34800 LIPA OTUD7A PRSS45P NKAIN2 MRGPRG-AS1 USP31 NKX6-2 DCST2
GALNT15 RECQL5 DEGS1 CARNS1 TMEM179B TMEM184B ADGRE5 CLDND1 ADGRE2 MX2 LOC646999 CSH1 GPC2 PADI2 BCAS1 ESPL1 GGT3P DDX11L2 TMEM179 EXOSC1 MYO9B TRIM38 CHKA P2RX7 IFIT3
PLOD3 SPRR2C SLC38A12 TAS2R50 CEP85 ATOSB LOC646890 SHROOM4 OR6C65 SERPINF2 SAR1B UBL3 TJP1 RASSF2 WIPF1 LRP2 RNF13 VPREB3 IPO13 ZBTB37 MMP25 TSPAN8 PREX1 TSGA10 TTLL4
GUCY2GP TMTC4 RTL4 HMX1 INKA1 COMP RBM28 PNKP POM121L4P SRC POU2AF1 C1orf122 YIPF5 SPACDR LOC400099 ST3GAL6 CEACAM19 TBX5 CYSLTR1 GPS2 TASOR UFL1 SECISBP2L LENG8 SNORC
EFCAB3 ZMYND15 CARD10 ZNF485 MVB12B CHMP2B GLTP CHRM5 PTBP1 SUPT20H FMO4 TEX2 MAFA FEZ1 ANP32D TNFRSF10A MAPK3 PRTG VMAC POGK TMEM139 GPRC5D LCE5A TYMS GATM
RBPJ CD2 NCAPD2 SMARCC1 BIN3-IT1 PRPH LOC339352 TMSB4Y GEMIN8 LOC648987 PPY C1QTNF6 CDK5RAP2 RNASE13 NIBAN2 ATP1A1-AS1 LOC100288560 FAM225A EPN2 AQP1 MAP7 SPSB1 ANKRD18A GALNT6 SAMD4A
KRT17P5 ENPP2 PAX2 STAMBP SPACA3 VWA1 C1orf198 DEFB132 RPS26 LINC01554 STX16 NCKAP1L RNF125 FXYD4 KRTAP5-8 SERTAD2 ZNF324B SERPING1 FMNL2 CLDN6 PXK MAGEB16 LENG9 VAMP3 ACTL6A
INF2 ARMC5 LCN12 PSMG2 NLRP11 LGALS3BP CRLF2 KCNS3 DHODH ATAD3C FUT8 SWSAP1 RAB42 CCNB3 TBC1D12 LZTS2 ENOSF1 INTS13 CDK5R2 RTKN FLJ38576 HSD17B3 GGTLC2 PIEZO2 NRL
TMEM98 USP30 CCDC15 C18orf54 MAB21L3 TMCC3 GJB1 ZSCAN20 TCHH GBP5 ZDHHC14 TRAPPC10 LGR5 ECHDC1 BMP10 SHC4 CCDC97 TLR2 FUBP3 BAX FBLIM1 SMIM10 PEPD CAVIN1 PTGFRN
ADGRF5P1 KLHL4 OR2H2 KCNE2 TMEM59 MCHR2-AS1 NPAP1 OR10Q1 SNHG5 LRP10 LAMP5 PFN1P2 CLIP2 BACE1 NENF BCAM GSTM4 EVI2A EFHD1 PLD1 SOAT1 LRRC8D SCRG1 RHOB CPSF2
SEC22C OR4N3P DIRC1 RNF141 PIP4K2A BAZ1A FAM222A UTS2 MAGEA10 ABCA8 SGMS1 SGCD RPE ZCCHC24 SPANXB1 MS4A15 PPBP MIR100HG ATP8B3 OLIG1 CENPQ OR7E156P CERCAM PRSS58 ANGPT4
FAF1 CEP104 PDE8A KCTD18 GNAI1 TFPI DUSP22 MMP19 TJP2 RAB33A TTLL5 PRRG1 SLC45A3 HIP1 WDR81 HCCAT5 KLF2 RGPD8 DDR1 SELENON N4BP1 NLRC3 GPM6B ALG9 WNK1
IFIT2 SEMA3B LOC100130938 CCNE2 SSTR4 ELOVL6 TATDN2 LMTK1 EIF2D LOC645195 MAB21L2 CMTM5 LANCL1 RDX BTBD16 POC1B OSCAR SCD5 NOB1 MAP3K19 C16orf54 CTNNA1 USHBP1 FBN3 RPL34-DT
AHSA2P TAPBPL NDUFB2-AS1 SLC17A4 ABCB1 NSFL1C CABCOCO1 ASPA UBE2G1 ARFGAP2 ZNF703 TPTEP1 TJAP1 DICER1-AS1 NDST1 PFKFB3 ZDHHC1 OR3A1 GPR37L1 DBF4B FBXL9P ANKRD65 ST6GALNAC3 SLC13A3 ADA2
TMEM235 C12orf76 SLC17A9 ABL1 TTC4 RIOX2 SLC66A3 ACSM2A SOX2-OT IGF2 SLC12A2 UCP3 GPR17 LYAR XAF1 TIMM50 HSD17B4 ARSI SLC25A29 ITGA2 FAM161B GPIHBP1 SH3PXD2B TKTL1 CTDP1
BANF1 DPP3 CA14 SH3PXD2A LOC646513 FAM228B GGTLC1 MVK FAN1 EHD4 F2RL1 PENK CREB3L2 ZFYVE16 RAI14 STMN4 LIME1 LOC284412 PLA2G4C ARHGEF15 ADRB3 GNAI3 NTF4 ZNF707 TRH
TMEM44 DMRT2 FAM225B FTHL17 SLC19A4P MAFIP TRAF3IP3 PFN2 TMC7 KIAA1755 NFATC1 CHADL FOXS1 PROSER2 NTMT2 NUDT16 SHTN1 AXL PKP4 SMOC1 MPST DAPK2 LOC440181 APOD OLIG2
CIMAP1A NTN3 PUS10 C10orf90 RNF214 SNX6 MAGEA6 AGPAT4 SHB RAPGEF5 FSCB CATIP CINP SERHL2 FAXDC2 NKX2-8 SLC6A10PB PPIF PMP22 MCM7 PLEKHG4 TCFL5 ANO7 FIRRM CCDC159
HPN SERINC4 DNAJB6 SLC44A1 CYTH1 CYP4B1 MYO15B DACT2 OR1J4 TMC6 GAS2 LYSET MOSPD2 DPYSL5 FBXL14 BGN PDGFRA KRTAP9-8 PRICKLE4 PDE1C VRK2 PACS2 HSPB6 YIF1A NCF1
TFF1 FRMPD3 FBXL7 ZNF257 FPGT IMPG1 CPM TTC36 GXYLT2 DEFB130A SNX29 EPB42 CDH1 FEV AIF1L HHIP-AS1 DISC1 RAP2C CAPN3 LRRC46 NEO1 GPN2 PNPLA1 CNDP1 FOXQ1
POLR2M DIPK2B GPSM3 CUEDC1 PAOX TMEM129 ZFP36 CCDC77 ESR1 CHRAC1 THOC6 OR10A5 IFITM5 KRTAP9-4 H2AC17 CD9 LAMP1 TNNI1 SFXN2 KRTAP13-1 RNASE1 CPS1 PSEN1 MACC1 UBOX5
TRIM56 IFT54 PIGP GARIN1A OR4C12 TNFRSF21 OR7E36P PCCB POLR1A CNDP2 LOC284912 TMEM79 MBP SLC29A3 TBC1D17 KICS2 B2M GET4 INSYN2B IRAK2 PSG7 SLCO1A2 KLHL21 ELOVL5 SPOCD1
BBX NIPA1 RORC TAOK2 GLDN FAM107B FAM90A27P ARVP6125 RELL1 POLR2C TMEM207 MAP4K4 DBX2 NELFE DBNDD2 PIGN KBTBD13 MED14 INPP1 SOS1 MICALL1 APBB2 FOXF1 RAMP3 UPK2
TEKT4P2 GM2A TULP4 FRYL ANO8 CD83 SLCO3A1 TTLL8 NCR2 APC2 STRN DCTN4 PARN PICALM ABCA2 EIF4EBP1 ACTBL2 OR6C74 PTPRH AMPD3 CHST6 GTPBP8 ABTB2 EP400P1 CENPE
SSX2B FAM53B MORC1 NEK3 ERBB3 ZSWIM4 FXYD3 AMER2 LAMP2 IGFL2 CCDC178 ATP6V0E1 CLDN11 KDSR TMSB4XP8 NMRAL1 ARL6IP6 OTULIN SOWAHC SFT2D1 LPAR4 LRTOMT SEC14L5 CCDC88A COL9A2
TAS2R60 EXOC3L1 KATNIP TPH2 LPIN3 SIK3 JCHAIN CGB5 TMBIM6 WDR55 SCARF2 ACSL1 RFTN2 MUC1 GPHB5 UNC5C RIPK2 NEUROG3 DOCK10 EPSTI1 SEPTIN4 TMPRSS6 KYNU S100B MYORG
GPR3 PAQR8 SLC10A3 RP2 RHBDD1 QKI STK3 SCAMP2 FOXE3 MEFV HEY2 TAF1L PNN REM2 MBNL2 ABCG5 LINC00320 CTTNBP2 C12orf60 OSMR CHEK2P2 SMG5 SLC34A3 SCIMP SCD
TACR2 KANK1 LOC100130331 STARD8 GSDMD NBR2 SVOPL LOC339803 SCGB3A1 COX4I2 LENEP FCGRT ZNF691 LINC01001 GTF2I DNM2 VMA22 ADAM8 TGFB1 MPPE1 COPS2 SLC14A2 GH1 PCED1B PHYHIPL
PLEKHA8P1 SNAPIN PALS1 PSTK ZNF846 FOXD2 STRADA FBXL3 TMEM125 TMEM165 IPO11 HCN2 MYO10 NUMA1 EDIL3 ZNF790 LRRFIP2 CTHRC1 CARD14 ATP6V1E2 TP53 ARHGAP27 SH3GLB1 ZFAND3 CFTR
H2AX KRTAP12-1 GTF2IRD2P1 FCGR2B TSPAN15 SLC16A3 PHF10 PLEKHB1 SLC6A4 SPOUT1 CDC14B ERMP1 ENGASE EEIG1 SOX13 TMEM273 MAL SGK2 BHLHE23 SGCE MYO1H SPDL1 NKD1 CRNN GUSBP1
TZMP1 CYBC1 RFNG IGKV1D-8 AAMDC CDK19 CLDN19 PCED1A IL17RD COL9A3 AADACL3 PATE3 UNC93B1 LCE1D SLC16A5 GABPB2 ARHGAP21 FMOD GCM1 CRYBG3 CPZ TMEM140 TATDN3 SORT1 MATN1-AS1
MOB3B TFG PARD6G DPT STXBP3 LAP3 SOX7 EXOC2 MYOZ3 LPXN TMEM182 PYROXD2 DENND2A CHST13 LMCD1 IL4R CANT1 CYB5R2 SBSPON DUXA SMTNL2 PARP3 MAGT1 ADIG LINC00029
SH3BP2 FUNDC2 RHNO1 OXER1 SIGLEC15 PCDHB13 RBPJP6 SOD3 CCDC141 UBE4A TSPY1 WASHC4 NCAM1 TRPV1 DNAJB11 CDKN1C FAM174C OR2M7 LACC1 GUCD1 PCGF5 PRR18 LCE3B CCDC71 KDR
WNT5B LOC100240734 ZNF580 MAP2K7 SMAGP NCKAP5L NDE1 PMEL UBIAD1 IRAK4 MAP4K5 ZNF805 IL17REL MIR205HG ALX1 SNRPD3 NME3 DOCK9 OAS3 EMC10 SIX5 SETMAR WASH7P C20orf141 LRRC63
PRELID3A MEGF6 F7 LOC79160 FCAMR TJP3 CCDC167 CDH26 LOC100132249 AGO1 MLPH GIP OAS2 PLPP1 SPATA6 CUTC PAX5 TBC1D2 SMCR5 TRPV3 PGBDF ARHGAP22 NPC2 SPINDOC ERBB2
TMEM170A KIR3DL1 CKM SOS2 RAB21 HEATR5A ATL3 LRRC3 CRCT1 ATG4C ACTL10 PECAM1 FKBP9P1 APOM SLC8B1 TCN2 CCDC47 TMEM278 CACNG1 DNMT3A BRCA1 IL38 CD33 TPD52L2 DNM1P46
ZNF189 CCP110 FUCA2 PRR29 LOC100129852 TNIP2 WNT6 GPRC5B RBP7 LGALS9B ANXA5 CDKAL1 LOC145783 PIGF HCG22 ZNF592 FOXN4 COL18A1 ZFP62 OR11H12 AR IFNL3 MUC6 MMS22L DLL1
LINC03122 CRABP2 H2BC3 PRRX2 COL14A1 TMA7 RAC3 SGK3 CHST3 SNX18 OR7A10 C9orf85 GGT2P ZACN SKAP1 HSBP1L1 LOC113230 MAP6D1 TLN1 SLC23A3 OR2B11 GAL3ST2 USP38 CASP9 P3H2
CEACAM16 KSR1 CSRP1 PAIP2B VEZF1 BTN3A2 SLF2 TDRD7 C7orf25 CDH24 MFSD8 SEC61A2 TMPRSS11E SNAP23 HDAC2 PEDS1 FAM138F IRX4 NEU4 TRPV5 KRABD4 PLCXD2 CBFA2T2 TERT POMT2
KNOP1 GATC KLHDC7A CEP97 KCNQ1OT1 NCCRP1 HABP4 TTC7A APLP1 PARVG MINDY3 PPP4R2 CALCRL IFI44 DTNB ACKR4 SEPHS1P4 IGFALS TMEM144 LDHAL6A TRIP12 HOXB-AS3 EHF LINC00479 PLIN3
BRF1 SHISA6 KPLCE MRAP SPOCK2 ZNF860 CA5A

Low expression (192):
H4C13, MIX23, CCZ1B, PUM3, SLC23A2, ILF3-DT, WDR17, SPOP, UBE2G2, MTCH2, TRNT1, ZFAND5, SLC16A2, NDUFC1, ARL5A, SRFBP1, MIER1, DPY19L2P4, BAD, USP9X, CHM, ING2, WDR77, DNAAF10, PTPN9,
WHAMM, NPIPA5, HSPA14, DNAJC30, TIMCCP1, RPL31P11, HAGH, POLR2J4, SRSF7, NDUFS3, RPLP1, TUBGCP3, ISY1, ALKBH8, ZNF284, TRIM68, SETD6, RAMAC, ACTG1, VPS25, PRCC, MED7, SLC35B1, DDX42, PPIG,
MAPK1IP1L, KLHL26, ANKK1, PTEN, RXYLT1, WNT3A, NSMAF, LRIF1, MAP2K2, HYLS1, PACS1, UQCRBP1, KCTD6, NDUFA7, AKR7A2P1, ZHX1, TCTN3, PPP1R1B, ATP5PDP3, SRRM4, SMCR8, MSH3, VN1R2, CPE, ACADM,
TMEM183A, WDR73, POLR1D, DHX33, EAF1, RALGAPA2, ATR, SLC25A11, ATL2, CALHM1, ZMYM6, ARL16, ZDHHC21, ENTPD7, PRRC2C, LOC729603, EML5, PPHLN1, SLC7A8, EIF2AK4, AXIN2, ABCF2, ZCCHC10, CCDC171, ATP6V1G1,
ODAD3, DCAF11, SSR2, ZNF449, ID3, NOP10, POLR3GL, POP1, BECN1, CEP112, PKIG, H4C3, PRAP1, CHCHD1, ETF1, OTUD3, GMCL2, RSF1, ZNF426, FOXB2, NME1, C8orf76, NAT10, CAPN14, CAMSAP1,
COPRS, NOSIP, ZNG1F, RELCH, TXN2, AP1AR, HES7, JMJD1C, GNMT, PRDM4, RHOT1, KIF3A, WASF3, MAGOH, CES3, RPP14, PFKM, SFXN1, CDK7, DGCR6, CIBAR1P2, ZNF697, CD5, CIART, SLC33A2,
GNB3, TRIB1, GAS2L3, PIH1D1, ABI2, RETREG2, ZNF180, TPI1, SMS, PURG, DUSP5, TCF25, C22orf39, TBC1D23, DNAJB14, NR4A3, RPUSD3, FAM234B, BUD31, WARS2, NDUFAF5, STK4, ANKRD54, LSM6, ANKRD27,
ZNF641, ZNF776, MTPN, TAF1B, PRKDC, EXOC3, YEATS4, EIF4A3, ARHGEF12, HINT2, PPP1R12A, SMIM12, MIF, EIF4A1P6, CLDN12, ELOVL3, PLAA

Gene list: central medullary reticular group, right
